microRNA set: transcription regulatory region nucleic acid binding (GO:0001067)
Species: Homo sapiens
Database: miEAA, GO Annotations indirect mature

microRNAs (38):
hsa-miR-103b, hsa-miR-1179, hsa-miR-1244, hsa-miR-126-5p, hsa-miR-128-3p, hsa-miR-18a-5p, hsa-miR-18b-5p, hsa-miR-199a-3p, hsa-miR-199b-3p, hsa-miR-208a-3p, hsa-miR-208b-3p, hsa-miR-216a-3p, hsa-miR-27a-3p, hsa-miR-27b-3p, hsa-miR-3129-5p, hsa-miR-3173-3p, hsa-miR-32-5p, hsa-miR-3612, hsa-miR-3617-5p, hsa-miR-3658, hsa-miR-3681-3p, hsa-miR-4275, hsa-miR-4474-3p, hsa-miR-4666a-5p, hsa-miR-4695-5p,
hsa-miR-4719, hsa-miR-4735-3p, hsa-miR-499a-3p, hsa-miR-499a-5p, hsa-miR-499b-3p, hsa-miR-510-3p, hsa-miR-513a-5p, hsa-miR-641, hsa-miR-650, hsa-miR-6809-5p, hsa-miR-6815-3p, hsa-miR-6891-5p, hsa-miR-7856-5p
